lung ciliated cell differentiation (GO:0061141)
Homo sapiens, miEAA, GO Annotations indirect mature

microRNAs (99):
hsa-miR-106a-5p hsa-miR-106b-5p hsa-miR-1197 hsa-miR-1228-3p hsa-miR-124-3p hsa-miR-1246 hsa-miR-1277-5p hsa-miR-129-5p hsa-miR-130a-3p hsa-miR-130b-3p hsa-miR-1468-3p hsa-miR-17-5p hsa-miR-190a-3p hsa-miR-192-5p hsa-miR-19a-3p hsa-miR-19b-3p hsa-miR-20a-5p hsa-miR-20b-5p hsa-miR-21-5p hsa-miR-301a-3p hsa-miR-301b-3p hsa-miR-302a-3p hsa-miR-302b-3p hsa-miR-302c-3p hsa-miR-302d-3p
hsa-miR-302e hsa-miR-3134 hsa-miR-3185 hsa-miR-331-3p hsa-miR-335-3p hsa-miR-339-5p hsa-miR-3529-5p hsa-miR-3666 hsa-miR-3672 hsa-miR-370-3p hsa-miR-3714 hsa-miR-372-3p hsa-miR-373-3p hsa-miR-379-5p hsa-miR-3912-5p hsa-miR-3924 hsa-miR-4295 hsa-miR-431-5p hsa-miR-4450 hsa-miR-4451 hsa-miR-4471 hsa-miR-4517 hsa-miR-4524a-3p hsa-miR-454-3p hsa-miR-4650-3p
hsa-miR-4668-3p hsa-miR-4775 hsa-miR-4803 hsa-miR-491-5p hsa-miR-5011-5p hsa-miR-512-3p hsa-miR-519a-3p hsa-miR-519b-3p hsa-miR-519c-3p hsa-miR-519d-3p hsa-miR-520a-3p hsa-miR-520b-3p hsa-miR-520c-3p hsa-miR-520d-3p hsa-miR-520e-3p hsa-miR-526b-3p hsa-miR-541-3p hsa-miR-548aj-5p hsa-miR-548aw hsa-miR-548c-3p hsa-miR-548f-5p hsa-miR-548g-5p hsa-miR-548x-5p hsa-miR-5691 hsa-miR-590-3p
hsa-miR-605-3p hsa-miR-605-5p hsa-miR-6134 hsa-miR-624-3p hsa-miR-626 hsa-miR-654-5p hsa-miR-656-3p hsa-miR-6748-3p hsa-miR-6757-3p hsa-miR-6769a-5p hsa-miR-6769b-5p hsa-miR-6773-3p hsa-miR-6801-3p hsa-miR-6805-3p hsa-miR-6810-3p hsa-miR-6857-5p hsa-miR-6864-3p hsa-miR-6876-3p hsa-miR-6893-3p hsa-miR-8055 hsa-miR-8059 hsa-miR-92a-2-5p hsa-miR-92a-3p hsa-miR-93-5p
